Stevens-Johnson Syndrome
Homo sapiens, Harmonizome dataset DisGeNET Gene-Disease Associations

Link: https://www.disgenet.org/browser/0/1/0/C0038325
Set type: disease
Association: gene-disease associations curated from genetic association studies
Measurement: genetic association by data aggregation from genome-wide association and other genetic association studies

Genes (64):
- CTNNB1 (catenin beta 1)
- MICA (MHC class I polypeptide-related sequence A)
- NEDD4 (NEDD4 E3 ubiquitin protein ligase)
- TLR3 (toll like receptor 3)
- ELMO1 (engulfment and cell motility 1)
- HLA-C (major histocompatibility complex, class I, C)
- IL4R (interleukin 4 receptor)
- IL13 (interleukin 13)
- CAV1 (caveolin 1)
- EP300 (EP300 lysine acetyltransferase)
- BAG6 (BAG cochaperone 6)
- HLA-A (major histocompatibility complex, class I, A)
- PSMC5 (proteasome 26S subunit, ATPase 5)
- ALB (albumin)
- CCR10 (C-C motif chemokine receptor 10)
- IFNG (interferon gamma)
- CCL27 (C-C motif chemokine ligand 27)
- CYP2C9 (cytochrome P450 family 2 subfamily C member 9)
- PTGIS (prostaglandin I2 synthase)
- TGM1 (transglutaminase 1)
- NOS2 (nitric oxide synthase 2)
- PTGER3 (prostaglandin E receptor 3)
- IKZF1 (IKAROS family zinc finger 1)
- COPS5 (COP9 signalosome subunit 5)
- FDXR (ferredoxin reductase)
- CUL1 (cullin 1)
- CYP2C19 (cytochrome P450 family 2 subfamily C member 19)
- EGFR (epidermal growth factor receptor)
- FAS (Fas cell surface death receptor)
- RBX1 (ring-box 1)
- IFNA2 (interferon alpha 2)
- VCP (valosin containing protein)
- NUCB1 (nucleobindin 1)
- PML (PML nuclear body scaffold)
- FBXO6 (F-box protein 6)
- CYP3A4 (cytochrome P450 family 3 subfamily A member 4)
- AKR1B1 (aldo-keto reductase family 1 member B)
- DDX39B (DExD-box helicase 39B)
- COX8A (cytochrome c oxidase subunit 8A)
- DERL1 (derlin 1)
- HSPG2 (heparan sulfate proteoglycan 2)
- CELF2 (CUGBP Elav-like family member 2)
- CSF3 (colony stimulating factor 3)
- MMP9 (matrix metallopeptidase 9)
- NFKBIZ (NFKB inhibitor zeta)
- IL15 (interleukin 15)
- GNLY (granulysin)
- ABCB1 (ATP binding cassette subfamily B member 1)
- SCN1A (sodium voltage-gated channel alpha subunit 1)
- HLA-DRB1 (major histocompatibility complex, class II, DR beta 1)
- PARP1 (poly(ADP-ribose) polymerase 1)
- FASLG (Fas ligand)
- UMAD1 (UBAP1-MVB12-associated (UMA) domain containing 1)
- CUL4A (cullin 4A)
- RB1 (RB transcriptional corepressor 1)
- POU5F1 (POU class 5 homeobox 1)
- ABCB6 (ATP binding cassette subfamily B member 6 (LAN blood group))
- HLA-B (major histocompatibility complex, class I, B)
- MIF (macrophage migration inhibitory factor)
- TCF19 (transcription factor 19)
- PSORS1C1 (psoriasis susceptibility 1 candidate 1)
- EPHX1 (epoxide hydrolase 1)
- MMP2 (matrix metallopeptidase 2)
- TPP1 (tripeptidyl peptidase 1)
